GOMF_SMALL_RIBOSOMAL_SUBUNIT_RRNA_BINDING
Homo sapiens, MSigDB 2026.2.Hs, GO molecular function

small ribosomal subunit rRNA binding

Exact source: GO:0070181

Members (7):
CIRBP MAP3K20 MRPS18A MRPS18C MRPS6 RPS3 UTP23
